# AWBL

Organism: Caenorhabditis elegans
Source: Alliance of Genome Resources curated wild-type expression

Amphid wing cells, neurons having ciliated sheet-like sensory endings closely associated with amphid sheath

Genes expressed here (112):
- aho-3 (Alpha/beta hydrolase domain-containing protein aho-3): (Nematoda Life Stage, in situ reporter) PMID:22512337
- arcp-1 (ANK_REP_REGION domain-containing protein): (Nematoda Life Stage, in situ reporter) PMID:31757604
- arr-1 (Beta-arrestin arr-1): (Nematoda Life Stage, in situ reporter) PMID:15878875
- arrd-4 (Arrestin C-terminal-like domain-containing protein): (Nematoda Life Stage, in situ reporter) PMID:33378642; (Nematoda Life Stage, in situ reporter) PMID:15693946
- C33A12.4 (TFIP11): (Nematoda Life Stage, in situ reporter) PMID:15693946
- cank-26 (Cilia- and flagella-associated protein 157): (Nematoda Life Stage, in situ reporter) PMID:15693946
- ceh-100 (Homeobox domain-containing protein): (L4 larva Ce, expression assay) PMID:32814896
- ceh-18 (Homeobox protein ceh-18;POU domain protein): (L4 larva Ce, in situ reporter) PMID:32814896
- ceh-21 (Homeobox protein ceh-21): (L4 larva Ce, in situ reporter) PMID:32814896
- ceh-30 (Homeobox protein ceh-30): (L4 larva Ce, in situ reporter) PMID:32814896
- ceh-37 (Homeobox domain-containing protein;Homeobox protein ceh-37): (L4 larva Ce, expression assay) PMID:32814896; (Nematoda Life Stage, in situ reporter) PMID:14536063; 1 more
- ceh-38 (Homeobox protein ceh-38;One cut domain family member): (L4 larva Ce, in situ reporter) PMID:32814896
- ceh-39 (Homeobox protein ceh-39): (L4 larva Ce, in situ reporter) PMID:32814896
- ceh-41 (Homeobox domain-containing protein): (L4 larva Ce, in situ reporter) PMID:32814896
- ceh-44 (Homeobox protein cut-like ceh-44): (L4 larva Ce, expression assay) PMID:32814896
- ceh-48 (One cut domain family member): (L4 larva Ce, in situ reporter) PMID:32814896
- ceh-58 (Homeobox domain-containing protein): (L4 larva Ce, expression assay) PMID:32814896
- ceh-74 (Homeobox domain-containing protein): (L4 larva Ce, in situ reporter) PMID:32814896
- ceh-82 (Homeobox domain-containing protein): (L4 larva Ce, in situ reporter) PMID:32814896
- ceh-88 (Homeobox domain-containing protein): (L4 larva Ce, in situ reporter) PMID:32814896
- ceh-89 (Homeodomain-only protein): (L4 larva Ce, expression assay) PMID:32814896
- ceh-9 (Homeobox protein ceh-9): (Nematoda Life Stage, in situ reporter) PMID:33378642; (L4 larva Ce, in situ reporter) PMID:32814896
- cho-1 (High-affinity choline transporter 1): (Nematoda Life Stage, in situ reporter) PMID:26705699; (Nematoda Life Stage, in situ reporter) PMID:33378642
- cng-3 (Cyclic nucleotide-binding domain-containing protein): (Nematoda Life Stage, in situ reporter) PMID:15530424; (Nematoda Life Stage, in situ reporter) PMID:23886944; 1 more
- daf-11 (Receptor-type guanylate cyclase daf-11;guanylate cyclase): (Nematoda Life Stage, in situ reporter) PMID:15620651; (Nematoda Life Stage, in situ reporter) PMID:32193370; 1 more
- daf-25 (Dauer abnormal formation protein 25): (Nematoda Life Stage, in situ reporter) PMID:21124868
- dgk-3 (putative diacylglycerol kinase 3): (Nematoda Life Stage, in situ reporter) PMID:15620651
- dkf-1 (Serine/threonine-protein kinase dkf-1): (Nematoda Life Stage, in situ reporter) PMID:16613841
- dmd-9 (DM domain-containing protein): (L4 larva Ce, expression assay) PMID:36454093
- dsc-1 (Homeobox protein dsc-1): (Nematoda Life Stage, in situ reporter) PMID:16236771
- dyf-11 (TRAF3-interacting protein 1): (Nematoda Life Stage, in situ reporter) PMID:15693946
- efn-2 (Ephrin RBD domain-containing protein): (Nematoda Life Stage, in situ reporter) PMID:23979582
- egl-30 (Guanine nucleotide-binding protein subunit alpha): (Nematoda Life Stage, in situ reporter) PMID:23325232
- exc-7 (RRM domain-containing protein): (newly molted young adult hermaphrodite Ce, expression assay) PMID:32550450
- fkh-2 (Forkhead box protein fkh-2): (Nematoda Life Stage, in situ reporter) PMID:17510633
- glna-3 (Putative glutaminase 3): (Nematoda Life Stage, in situ reporter) PMID:28775361
- gpa-6 (Guanine nucleotide-binding protein alpha-6 subunit): (Nematoda Life Stage, immunohistochemistry) PMID:15342507
- gpc-1 (Guanine nucleotide-binding protein subunit gamma): (Nematoda Life Stage, in situ reporter) PMID:11867526
- hda-4 (Histone deacetylase 4): (Nematoda Life Stage, in situ reporter) PMID:17170704
- ift-81 (Intraflagellar transport protein 81 homolog): (Nematoda Life Stage, in situ reporter) PMID:17535250
- inx-19 (Innexin-19): (Nematoda Life Stage, in situ reporter) PMID:33378642; (Nematoda Life Stage, in situ reporter) PMID:17512411; 1 more
- K07C11.10 (BBSome-interacting protein 1): (Nematoda Life Stage, in situ reporter) PMID:15693946
- kap-1 (Kinesin-associated protein): (Nematoda Life Stage, in situ reporter) PMID:19924784
- kin-29 (Serine/threonine-protein kinase kin-29): (Nematoda Life Stage, in situ reporter) PMID:11832225
- kqt-3 (Potassium voltage-gated channel subfamily KQT member 1): (Nematoda Life Stage, in situ reporter) PMID:15797864
- lim-4 (LIM/homeobox protein lim-4): (Nematoda Life Stage, in situ reporter) PMID:26705699; (Nematoda Life Stage, in situ reporter) PMID:16168406; 3 more
- lin-4 (ncRNA): (Nematoda Life Stage, in situ reporter) PMID:22692424
- lin-41 (Protein lin-41): (Nematoda Life Stage, expression assay) PMID:35622497
- lst-1 (Lateral signaling target 1 protein): (Nematoda Life Stage, in situ reporter) PMID:18629017
- mec-2 (Band 7 domain-containing protein;Mechanosensory protein 2): (Nematoda Life Stage, in situ reporter) PMID:34875684; (Nematoda Life Stage, expression assay) PMID:34875684
- mef-2 (MEF2 transcription factor homolog): (Nematoda Life Stage, in situ reporter) PMID:17170704
- mir-124 (ncRNA): (Nematoda Life Stage, in situ reporter) PMID:20176573
- mks-5 (Protein fantom): (Nematoda Life Stage, in situ reporter) PMID:21689635
- myrf-1 (Myelin regulatory factor homolog 1, N-terminal): (Nematoda Life Stage, in situ reporter) PMID:21989027
- ncs-1 (Neuronal calcium sensor 1): (Nematoda Life Stage, in situ reporter) PMID:11343658; (Nematoda Life Stage, in situ reporter) PMID:28143932
- nhr-67 (Nuclear hormone receptor family member nhr-67): (Nematoda Life Stage, in situ reporter) PMID:19641012
- nlp-3 (Neuropeptide-Like Protein): (Nematoda Life Stage, in situ reporter) PMID:11717458; (Nematoda Life Stage, in situ reporter) PMID:15620651; 1 more
- nlp-9 (Neuropeptide-Like Protein): (Nematoda Life Stage, in situ reporter) PMID:11717458
- nphp-1 (Nephrocystin-1-like protein): (Nematoda Life Stage, in situ reporter) PMID:15693946
- npr-5 (G-protein coupled receptors family 1 profile domain-containing protein): (Nematoda Life Stage, in situ reporter) PMID:19356718
- odr-1 (guanylate cyclase): (Nematoda Life Stage, in situ reporter) PMID:15620651; (Nematoda Life Stage, in situ reporter) PMID:33378642; 2 more
- odr-3 (Guanine nucleotide-binding protein alpha-17 subunit): (Nematoda Life Stage, expression assay) PMID:9346234; (Nematoda Life Stage, immunohistochemistry) PMID:15342507; 3 more
- odr-4 (Odorant response abnormal protein 4): (Nematoda Life Stage, in situ reporter) PMID:9590179; (Nematoda Life Stage, in situ reporter) PMID:24603482
- odr-8 (Ufm1-specific protease): (Nematoda Life Stage, in situ reporter) PMID:24603482
- oig-8 (Ig-like domain-containing protein): (Nematoda Life Stage, in situ reporter) PMID:28578929
- osm-3 (Osmotic avoidance abnormal protein 3): (Nematoda Life Stage, in situ reporter) PMID:19924784
- osm-6 (Intraflagellar transport protein 52 C-terminal domain-containing protein): (Nematoda Life Stage, in situ reporter) PMID:9475731
- pef-1 (Serine/threonine-protein phosphatase with EF-hands pef-1): (Nematoda Life Stage, in situ reporter) PMID:11312268
- pnc-1 (nicotinamidase): (Nematoda Life Stage, in situ reporter) PMID:24753121
- ptp-3 (Tyrosine-protein phosphatase Lar-like;protein-tyrosine-phosphatase): (Nematoda Life Stage, in situ reporter) PMID:30117807
- rdl-1 (Rentinal Degeneration 3-Like): (Nematoda Life Stage, in situ reporter) PMID:29282322
- rgs-3 (RGS domain-containing protein;Regulator of G-protein signaling rgs-3): (Nematoda Life Stage, in situ reporter) PMID:17196529
- selt-1.1 (Thioredoxin reductase-like selenoprotein T homolog selt-1.1): (all stages Ce, in situ reporter) PMID:28347729
- selt-1.2 (Thioredoxin reductase-like selenoprotein T homolog selt-1.2): (Nematoda Life Stage, in situ reporter) PMID:28347729
- ser-5 (G-protein coupled receptors family 1 profile domain-containing protein): (Nematoda Life Stage, in situ reporter) PMID:19193891
- ser-6 (G-protein coupled receptors family 1 profile domain-containing protein): (Nematoda Life Stage, in situ reporter) PMID:22124329
- sox-2 (HMG box domain-containing protein;Transcription factor sox-2): (Nematoda Life Stage, in situ reporter) PMID:26341465; (Nematoda Life Stage, RNA in situ) PMID:26153233
- spp-9 (Saposin B-type domain-containing protein): (larva Ce, in situ reporter) PMID:32770079; (adult Ce, in situ reporter) PMID:32770079
- sprr-2 (Sex peptide receptor-related protein 2): (Nematoda Life Stage, in situ reporter) PMID:30779740
- sra-23 (Serpentine receptor class alpha-23): (Nematoda Life Stage, in situ reporter) PMID:29293491
- srab-1 (G_PROTEIN_RECEP_F1_2 domain-containing protein): (Nematoda Life Stage, in situ reporter) PMID:15618405
- srab-16 (Serpentine Receptor, class AB (Class A-like);Transposase): (Nematoda Life Stage, in situ reporter) PMID:24646679; (Nematoda Life Stage, in situ reporter) PMID:19924784
- srab-24 (G_PROTEIN_RECEP_F1_2 domain-containing protein): (Nematoda Life Stage, in situ reporter) PMID:19924784
- srab-4 (Serpentine Receptor, class AB (Class A-like)): (Nematoda Life Stage, in situ reporter) PMID:15618405
- srb-13 (Serpentine receptor class beta-13): (Nematoda Life Stage, in situ reporter) PMID:28662030
- srb-16 (Serpentine receptor class beta-16): (Nematoda Life Stage, in situ reporter) PMID:28662030
- srd-11 (G-protein coupled receptors family 1 profile domain-containing protein;Serpentine Receptor, class D (delta)): (Nematoda Life Stage, in situ reporter) PMID:29293491
- srd-23 (Serpentine Receptor, class D (Delta)): (Nematoda Life Stage, in situ reporter) PMID:15620651; (Nematoda Life Stage, in situ reporter) PMID:24646679
- sre-43 (Serpentine Receptor, class E (Epsilon)): (Nematoda Life Stage, in situ reporter) PMID:29293491
- srh-211 (G protein-coupled receptor;Serpentine Receptor, class H): (Nematoda Life Stage, in situ reporter) PMID:29293491
- srsx-3 (G-protein coupled receptors family 1 profile domain-containing protein): (Nematoda Life Stage, in situ reporter) PMID:15620651; (Nematoda Life Stage, in situ reporter) PMID:24646679; 2 more
- sru-38 (Serpentine Receptor, class T): (Nematoda Life Stage, in situ reporter) PMID:24646679; (Nematoda Life Stage, in situ reporter) PMID:15620651
- srv-5 (Serpentine receptor class gamma): (Nematoda Life Stage, in situ reporter) PMID:29293491
- srx-14 (7TM GPCR serpentine receptor class x (Srx) domain-containing protein): (Nematoda Life Stage, in situ reporter) PMID:29293491
- srxa-1 (G_PROTEIN_RECEP_F1_2 domain-containing protein): (Nematoda Life Stage, in situ reporter) PMID:29293491
- str-1 (Seven TM Receptor): (Nematoda Life Stage, in situ reporter) PMID:24646679; (Nematoda Life Stage, in situ reporter) PMID:17314406; 1 more
- str-163 (Serpentine receptor class r-10): (Nematoda Life Stage, in situ reporter) PMID:24646679; (Nematoda Life Stage, expression assay) PMID:19924784
- str-220 (Serpentine receptor class r-10): (Nematoda Life Stage, in situ reporter) PMID:15620651
- str-44 (Seven TM Receptor): (Nematoda Life Stage, expression assay) PMID:19924784; (Nematoda Life Stage, in situ reporter) PMID:24646679
- tax-2 (Cyclic nucleotide-binding domain-containing protein): (Nematoda Life Stage, in situ reporter) PMID:8893026; (Nematoda Life Stage, in situ reporter) PMID:33378642
- tax-4 (Cyclic nucleotide-gated channel): (Nematoda Life Stage, in situ reporter) PMID:8893027
- tbb-4 (Tubulin beta-4 chain): (Nematoda Life Stage, in situ reporter) PMID:20421600
- tbx-2 (T-box protein 2): (Nematoda Life Stage, immunohistochemistry) PMID:14750151
- trpa-1 (Ion transport domain-containing protein;Transient receptor potential cation channel subfamily A member 1 homolog): (Nematoda Life Stage, in situ reporter) PMID:17450139
- ttx-7 (Inositol monophosphatase ttx-7): (Nematoda Life Stage, in situ reporter) PMID:17158747
- tub-1 (Tubby protein homolog 1): (Nematoda Life Stage, in situ reporter) PMID:16054097
- unc-17 (Vesicular acetylcholine transporter unc-17): (Nematoda Life Stage, in situ reporter) PMID:33378642; (Nematoda Life Stage, in situ reporter) PMID:26705699
- unc-8 (Degenerin unc-8): (Nematoda Life Stage, in situ reporter) PMID:33378642
- unc-9 (Innexin;Innexin unc-9): (Nematoda Life Stage, in situ reporter) PMID:19621339
- wrk-1 (Ig-like domain-containing protein): (Nematoda Life Stage, in situ reporter) PMID:19341471
- Y55D5A.1 (Mediator complex subunit 8): (Nematoda Life Stage, in situ reporter) PMID:15693946
- zfh-2 (Zinc Finger and Homeobox;Zinc finger homeobox protein 4;Zinc finger protein): (L4 larva Ce, expression assay) PMID:32814896

Identifier: WBbt:0003829
Parent terms: is a lateral ganglion left neuron; is a AWB; is a head neuron; part of amphid left sensillum
